Organism: Drosophila melanogaster
Source: Gene Ontology annotations
Aspect: biological process
Evidence codes: IBA biological aspect of ancestor; IMP mutant phenotype; ISS sequence or structural similarity

Genes annotated directly (3):
- Chs2: involved in, ISS (occurs in FBbt:00005383); IBA
- mmy (mummy): involved in, IMP PMID:16277981; IMP PMID:16287975; IMP PMID:16368930
- kkv (krotzkopf verkehrt): involved in, IMP PMID:16287975; IMP PMID:25617778; IMP PMID:36689563; IBA

Shown not to apply (1):
- Sur (Sulfonylurea receptor): involved in, IMP PMID:23441090

GO term: chitin biosynthetic process
The chemical reactions and pathways resulting in the formation of chitin, a linear polysaccharide consisting of beta-(1->4)-linked N-acetyl-D-glucosamine residues.
Identifier: GO:0006031
Synonyms: beta-1,4-linked N-acetylglucosamine biosynthesis; beta-1,4-linked N-acetylglucosamine biosynthetic process; chitin anabolism; chitin biosynthesis; chitin formation; chitin synthesis
Parent terms: is a aminoglycan biosynthetic process; is a chitin metabolic process; is a glucosamine-containing compound biosynthetic process
